non-syndromic X-linked intellectual disability 58
Xenopus tropicalis, Alliance of Genome Resources disease annotations

A non-syndromic X-linked intellectual disability characterized by mild to moderate intellectual disability and no consistent dysmorphic features that has material basis in hemizygous mutation in the TSPAN7 gene on chromosome Xp11.4.

Identifier: DOID:0112024
Synonyms: INTELLECTUAL DISABILITY, X-LINKED 58; MRX58; TSPAN7-RELATED CONDITION; XLID58; X-linked intellectual developmental disorder 58; X-linked mental retardation 58
Parent terms: is a non-syndromic X-linked intellectual disability; is a X-linked recessive disease
Evidence codes: IEA electronic annotation

Associated genes (1):
- tspan7 (tetraspanin 7): implicated via orthology, IEA based on TSPAN7 (Hsa)
